TOP2A (Homo sapiens): relations recorded in curated interaction databases

TOP2A interacts with ABCE1 (BioGRID) [PMID 35271311]; ACE2 (BioGRID) [PMID 36057605]; ADAR (BioGRID) [PMID 32433965]; ADARB1 (BioGRID) [PMID 32433965]; AGO2 (IntAct/DIP) [PMID 19955415]; AHSA1 (BioGRID) [PMID 22504172]; AIRE (IntAct/BioGRID) [PMID 20085707]; ANLN (BioGRID) [PMID 31586073]; ARID1A (IntAct/DIP/BioGRID) [PMID 23698369]; ASB3 (IntAct/BioGRID) [PMID 28514442, 33961781]; ATG13 (BioGRID) [PMID 35271311]; ATG16L1 (BioGRID) [PMID 30196744]; ATG4B (BioGRID) [PMID 35271311]; AURKB (BioGRID) [PMID 31586073]; BANF1 (BioGRID) [PMID 35271311]; BAZ1B (BioGRID) [PMID 35271311]; BIRC3 (BioGRID) [PMID 30948266]; BLM (BioGRID) [PMID 19329795]; BMI1 (BioGRID) [PMID 19956605]; BRCA1 (BIND/IntAct/DIP/BioGRID/HPRD) [PMID 15965487, 25184681]; BRD2 (BioGRID) [PMID 30554943]; BRD3 (BioGRID) [PMID 30554943]; BRD4 (BioGRID) [PMID 30554943, 31239290, 32416067]; BTF3 (BioGRID) [PMID 33644029]; BZW1 (BioGRID) [PMID 35831314].
TOP2A interacts with C1orf115 (BioGRID) [PMID 33961781]; C7orf50 (BioGRID) [PMID 35271311]; C9orf78 (BioGRID) [PMID 35241646]; CAPN2 (BioGRID) [PMID 33961781]; CAPRIN1 (BioGRID) [PMID 35271311]; CAPZB (BioGRID) [PMID 35271311]; CBX1 (IntAct/BioGRID) [PMID 26496610]; CBX3 (BioGRID) [PMID 34079125]; CCDC8 (BioGRID) [PMID 24711643, 31343991]; CCNF (BioGRID) [PMID 36114006]; CDC37 (BioGRID) [PMID 35271311]; CDC5L (BioGRID) [PMID 11101529, 20467437, 35831314]; CDH1 (BioGRID) [PMID 35271311]; CDH19 (BioGRID) [PMID 28514442]; CDK1 (HPRD) [PMID 7635160]; CDK7 (IntAct/BioGRID) [PMID 32707033]; CDKL1 (IntAct/BioGRID) [PMID 32707033]; CDT1 (BioGRID) [PMID 18162579]; CENPA (BioGRID) [PMID 34079125]; CENPK (BioGRID) [PMID 35271311]; CFTR (IntAct/BioGRID) [PMID 26618866, 36012204]; CHCHD1 (BioGRID) [PMID 32877691]; CHD3 (BioGRID) [PMID 28977666]; CHD4 (BioGRID) [PMID 28977666, 32744500, 35271311]; CHMP4B (BioGRID) [PMID 31586073].
TOP2A interacts with CHMP4C (BioGRID) [PMID 31586073]; CIAO1 (BioGRID) [PMID 37689310]; CIT (BioGRID) [PMID 31586073]; CKAP5 (IntAct/BioGRID) [PMID 26496610]; CKMT2 (BioGRID) [PMID 35271311]; CLEC4D (BioGRID) [PMID 34709727]; CLOCK (BioGRID) [PMID 33961781]; COIL (BioGRID) [PMID 34079125]; COLEC10 (HPRD) [PMID 16236267]; COPS5 (BioGRID) [PMID 15126503, 21254166]; COX15 (IntAct/BioGRID) [PMID 29128334]; CSNK2A1 (IntAct/BioGRID/HPRD) [PMID 9804834, 21254166, 22113938, 26344197]; CSNK2A2 (BioGRID) [PMID 22939629]; CSNK2B (BioGRID) [PMID 26344197, 35271311]; CTBP1 (IntAct) [PMID 31041561]; CTCF (IntAct/BioGRID/HPRD) [PMID 14759373, 34591612, 35831314]; CTNNB1 (IntAct/BioGRID) [PMID 16230076, 17983804, 27684187]; CUL2 (BioGRID) [PMID 19695223]; CUL5 (IntAct/BioGRID) [PMID 21145461]; CUL7 (BioGRID) [PMID 24711643]; CWC15 (BioGRID) [PMID 35831314]; DAXX (IntAct/BioGRID) [PMID 26496610]; DCAF4 (BioGRID) [PMID 37689310]; DCP1A (BioGRID) [PMID 35271311]; DCPS (BioGRID) [PMID 29478914].
TOP2A interacts with DDB2 (BioGRID) [PMID 37689310]; DDRGK1 (BioGRID) [PMID 32807901]; DDX17 (HPRD) [PMID 15848144]; DDX21 (IntAct/BioGRID) [PMID 15034300, 35271311, 35831314]; DDX23 (BioGRID/HPRD) [PMID 15848144, 34079125]; DDX5 (HPRD) [PMID 15848144]; DDX50 (HPRD) [PMID 15034300]; DFFB (BioGRID/HPRD) [PMID 10959840]; DHX16 (IntAct/BioGRID) [PMID 30021884]; DHX30 (BioGRID) [PMID 35271311]; DHX9 (IntAct/BioGRID/HPRD) [PMID 12711669, 15034300, 15848144, 35831314]; DLST (IntAct/BioGRID) [PMID 29128334]; DNAJC21 (BioGRID) [PMID 35271311, 35831314]; DOT1L (BioGRID) [PMID 35850772]; DRG1 (BioGRID) [PMID 35271311]; DYNC1H1 (BioGRID) [PMID 35831314]; E2F1 (BIND) [PMID 12808131]; E2F4 (BioGRID) [PMID 35253629]; ECT2 (BioGRID) [PMID 31586073]; EED (BioGRID) [PMID 37689310]; EFTUD2 (BioGRID/HPRD) [PMID 15848144, 28515276]; EIF2S2 (BioGRID) [PMID 35271311]; EIF3A (BioGRID) [PMID 35271311]; EIF3B (BioGRID) [PMID 35271311]; EIF3E (IntAct/BioGRID) [PMID 26496610].
TOP2A interacts with EIF3H (BioGRID) [PMID 35271311]; EIF3M (BioGRID) [PMID 35271311]; EIF4G1 (BioGRID) [PMID 35271311]; EIF6 (BioGRID) [PMID 24778252]; ELAVL1 (HPRD) [PMID 15848144]; ELOC (BioGRID) [PMID 19695223]; EP300 (BioGRID) [PMID 30110629]; ERCC6 (BioGRID) [PMID 26030138]; ERCC8 (BioGRID) [PMID 37689310]; ESR1 (IntAct/BioGRID) [PMID 21182205]; EXOSC5 (BioGRID) [PMID 35271311]; EZH2 (DIP/BioGRID) [PMID 19955415, 27634302, 36517590]; FAM131B (IntAct/BioGRID) [PMID 28514442, 33961781]; FANCD2 (BioGRID) [PMID 31180492]; FAU (BioGRID) [PMID 35271311]; FBL (BioGRID/HPRD) [PMID 15848144, 34079125]; FBP1 (BioGRID) [PMID 32041737]; FBXL13 (IntAct/BioGRID) [PMID 30021884]; FBXO28 (BioGRID) [PMID 27754753]; FBXO32 (BioGRID) [PMID 33462405]; FBXW7 (BioGRID) [PMID 21254166, 33658012]; FEN1 (BioGRID) [PMID 35271311]; FKBP5 (BioGRID) [PMID 35271311]; FKBP8 (BioGRID) [PMID 35271311]; FMR1 (BioGRID) [PMID 35271311].
TOP2A interacts with FN1 (BioGRID) [PMID 19738201]; FOXA1 (BioGRID) [PMID 27926873]; FOXD3 (IntAct/BioGRID) [PMID 25609649]; FOXM1 (IntAct/DIP) [PMID 15965487]; FOXP1 (IntAct/BioGRID) [PMID 25609649]; FTL (BioGRID) [PMID 33961781]; FXR2 (BioGRID) [PMID 35271311]; G3BP1 (IntAct) [PMID 34901782]; G3BP2 (IntAct/BioGRID) [PMID 34901782, 35271311]; GATA4 (BioGRID) [PMID 35182466]; GATAD2A (BioGRID) [PMID 35271311]; GATAD2B (BioGRID) [PMID 35271311]; GCN1 (BioGRID) [PMID 35831314]; GIGYF2 (BioGRID) [PMID 35271311]; GINS1 (BioGRID) [PMID 36065190]; GLE1 (BioGRID) [PMID 32460013]; GLUD1 (BioGRID) [PMID 35271311]; GLYR1 (BioGRID) [PMID 26344197]; GRHL1 (IntAct) [PMID 35013237]; GRK7 (IntAct/BioGRID) [PMID 32707033]; GRWD1 (BioGRID) [PMID 29991511]; GSK3B (BioGRID) [PMID 21254166]; H1-10 (HPRD) [PMID 15848144]; H1-2 (HPRD) [PMID 15848144]; H2AC14 (BioGRID) [PMID 35271311].
TOP2A interacts with H2AC18 (HPRD) [PMID 14759373]; H2AC19 (HPRD) [PMID 14759373]; H2AC20 (BioGRID) [PMID 35271311]; H2AC21 (BioGRID) [PMID 35271311]; H2AC4 (BioGRID) [PMID 27248496]; H2AC6 (BioGRID) [PMID 35271311]; H2AC8 (BioGRID) [PMID 27248496]; H2AX (IntAct) [PMID 20085707]; H2AZ1 (BioGRID/HPRD) [PMID 14759373, 35271311]; H2BC10 (BioGRID) [PMID 34079125]; H2BC13 (BioGRID) [PMID 35271311]; H2BC21 (BioGRID) [PMID 35271311]; H2BC4 (BioGRID) [PMID 34079125]; H2BC6 (BioGRID) [PMID 34079125]; H2BC7 (BioGRID) [PMID 34079125]; H2BC8 (BioGRID) [PMID 34079125]; H2BC9 (IntAct/BioGRID) [PMID 30021884]; H3-3A (BioGRID) [PMID 20504901, 36089195]; H3-3B (BioGRID) [PMID 20504901, 36089195]; H3-4 (IntAct/BioGRID) [PMID 30021884]; H3C1 (BioGRID) [PMID 20504901, 34079125, 36089195]; H3C10 (BioGRID) [PMID 20504901, 34079125, 36089195]; H3C11 (BioGRID) [PMID 20504901, 34079125, 36089195]; H3C12 (BioGRID) [PMID 20504901, 34079125, 36089195]; H3C2 (BioGRID) [PMID 20504901, 34079125, 36089195].
TOP2A interacts with H3C3 (BioGRID) [PMID 20504901, 34079125, 36089195]; H3C4 (BioGRID) [PMID 20504901, 34079125, 36089195]; H3C6 (BioGRID) [PMID 20504901, 34079125, 36089195]; H3C7 (BioGRID) [PMID 20504901, 34079125, 36089195]; H3C8 (BioGRID) [PMID 20504901, 34079125, 36089195]; H4C1 (BioGRID) [PMID 27248496, 30804502, 35271311]; H4C11 (BioGRID) [PMID 27248496, 30804502, 35271311]; H4C12 (BioGRID) [PMID 27248496, 30804502, 35271311]; H4C13 (BioGRID) [PMID 27248496, 30804502, 35271311]; H4C14 (BioGRID) [PMID 27248496, 30804502, 35271311]; H4C15 (BioGRID) [PMID 27248496, 30804502, 35271311]; H4C16 (BioGRID) [PMID 27248496, 30804502, 35271311]; H4C2 (BioGRID) [PMID 27248496, 30804502, 35271311]; H4C3 (BioGRID) [PMID 27248496, 30804502, 35271311]; H4C4 (BioGRID) [PMID 27248496, 30804502, 35271311]; H4C5 (BioGRID) [PMID 27248496, 30804502, 35271311]; H4C6 (BioGRID) [PMID 27248496, 30804502, 35271311]; H4C8 (BioGRID) [PMID 27248496, 30804502, 35271311]; H4C9 (BioGRID) [PMID 27248496, 30804502, 35271311]; HBP1 (BioGRID) [PMID 29911972]; HDAC1 (BioGRID/HPRD) [PMID 11062478, 11136718]; HDAC2 (BioGRID/HPRD) [PMID 11062478]; HMGA1 (BioGRID) [PMID 35271311]; HMGA2 (BioGRID) [PMID 36835656]; HMGB1 (IntAct/BioGRID) [PMID 29721183].
TOP2A interacts with HMGN5 (BioGRID) [PMID 35271311]; HNRNPA1 (HPRD) [PMID 15848144]; HNRNPA2B1 (HPRD) [PMID 15848144]; HNRNPA3 (HPRD) [PMID 15848144]; HNRNPC (IntAct/BioGRID/HPRD) [PMID 15034300, 15848144, 35831314]; HNRNPK (HPRD) [PMID 15848144]; HNRNPL (HPRD) [PMID 15848144]; HNRNPR (HPRD) [PMID 15848144]; HNRNPU (IntAct/BioGRID/HPRD) [PMID 15848144, 26496610]; HNRNPUL2 (BioGRID) [PMID 35271311]; HP1BP3 (BioGRID) [PMID 35271311]; HSD3B2 (IntAct/BioGRID) [PMID 28514442, 33961781]; HSF1 (BioGRID) [PMID 36339263]; HSPA1A (BioGRID) [PMID 32687490]; HSPA1B (BioGRID) [PMID 32687490]; HSPA7 (BioGRID) [PMID 32687490]; HSPA8 (BioGRID) [PMID 32687490, 35831314]; IFI16 (BioGRID) [PMID 25693804]; IFI44L (HPRD) [PMID 15848144]; IFITM1 (BioGRID) [PMID 34709727]; IGF2BP1 (BioGRID) [PMID 30581152]; ILF2 (BioGRID) [PMID 35831314]; ILF3 (BioGRID) [PMID 35271311]; IMPDH2 (BioGRID) [PMID 35271311]; INTU (IntAct/BioGRID) [PMID 28514442].
TOP2A interacts with ISG15 (BioGRID) [PMID 16009940]; ITGA4 (BioGRID) [PMID 22623428]; IWS1 (BioGRID) [PMID 35271311]; JUN (IntAct/BioGRID/HPRD) [PMID 8387155, 25609649]; KDR (IntAct/BioGRID) [PMID 35384245]; KIF14 (BioGRID) [PMID 31586073]; KIF20A (BioGRID) [PMID 31586073]; KIF23 (BioGRID) [PMID 31586073]; KIFBP (BioGRID) [PMID 35271311]; KLHL20 (BioGRID) [PMID 33961781]; KMT2E (BioGRID) [PMID 26678539]; KPNA1 (BioGRID/HPRD) [PMID 14759373, 35831314]; KPNA3 (BioGRID/HPRD) [PMID 14759373, 35831314]; KTN1 (BioGRID) [PMID 35271311]; L1TD1 (IntAct) [PMID 25702638]; L3MBTL3 (IntAct/BioGRID) [PMID 26496610]; LGALS9 (BioGRID) [PMID 31995728]; LLPH (BioGRID) [PMID 35271311]; LMNA (BioGRID/HPRD) [PMID 14759373, 22412018, 34079125, 35831314]; LMNB2 (BioGRID) [PMID 35271311]; LOXL2 (BioGRID) [PMID 31409639]; LSG1 (BioGRID) [PMID 35271311]; LTK (IntAct/BioGRID) [PMID 35384245]; MACROH2A1 (BioGRID) [PMID 35271311]; MACROH2A2 (BioGRID) [PMID 35271311].
TOP2A interacts with MAGEA9 (BioGRID) [PMID 33961781]; MAGEA9B (BioGRID) [PMID 33961781]; MAGOH (BioGRID) [PMID 35271311]; MAGT1 (IntAct/BioGRID) [PMID 30021884]; MAP2K5 (IntAct/BioGRID) [PMID 32707033]; MAP4K4 (BioGRID) [PMID 35271311]; MAPK1 (BioGRID) [PMID 10207078]; MBD5 (BioGRID) [PMID 36180891]; MBD6 (BioGRID) [PMID 36180891]; MCM5 (BioGRID) [PMID 25963833, 33961781]; MDM4 (BioGRID) [PMID 30672125]; MED10 (BioGRID) [PMID 35271311]; MED25 (BioGRID) [PMID 35271311]; MED27 (BioGRID) [PMID 35271311]; MEN1 (BioGRID) [PMID 35850772]; MERTK (IntAct/BioGRID) [PMID 35384245]; METTL14 (IntAct/BioGRID) [PMID 29507755, 36597993]; MINDY4 (BioGRID) [PMID 29795372]; MKI67 (HPRD) [PMID 15848144]; MKRN1 (BioGRID) [PMID 32460013]; MKRN2 (BioGRID) [PMID 32460013]; MN1 (BioGRID) [PMID 31839203]; MRE11 (BioGRID) [PMID 31967940]; MTA1 (BioGRID) [PMID 35271311]; MTA2 (DIP/BioGRID) [PMID 19955415, 35271311].
TOP2A interacts with MTDH (IntAct/BioGRID) [PMID 34591612]; MTRFR (BioGRID) [PMID 32877691]; MYC (IntAct/BioGRID) [PMID 17314511, 29467282, 36424410]; MYO6 (IntAct/BioGRID) [PMID 29467281]; NAA40 (BioGRID) [PMID 33916271]; NCAPH (BioGRID) [PMID 35271311]; NCBP1 (IntAct) [PMID 32960270]; NCBP2 (IntAct) [PMID 32960270]; NCK1 (BioGRID) [PMID 35271311]; NCL (HPRD) [PMID 15848144]; NDN (IntAct/BioGRID) [PMID 32529326]; NECAP1 (BioGRID) [PMID 35271311]; NEK9 (BioGRID) [PMID 35271311]; NINL (BioGRID) [PMID 28718761]; NKX2-1 (BioGRID) [PMID 28192407]; NLE1 (BioGRID) [PMID 37689310]; NOLC1 (HPRD) [PMID 15848144]; NONO (HPRD) [PMID 15848144]; NOP2 (BioGRID/HPRD) [PMID 15848144, 26344197]; NOP56 (IntAct/BioGRID) [PMID 26496610]; NPM1 (BioGRID/HPRD) [PMID 14759373, 15848144, 35271311, 35831314]; NR2C2 (BioGRID) [PMID 30463901]; NR4A1 (BioGRID) [PMID 19321449]; NSD2 (BioGRID) [PMID 31248990]; NUCKS1 (BioGRID) [PMID 35271311].
TOP2A interacts with NUMA1 (BioGRID) [PMID 35271311]; NUP43 (BioGRID) [PMID 37689310]; NUPR1 (BioGRID) [PMID 32780723]; OBSL1 (BioGRID) [PMID 24711643]; PAFAH1B1 (BioGRID) [PMID 37689310]; PAK5 (BioGRID) [PMID 31219614]; PARP1 (IntAct/BioGRID/HPRD) [PMID 14759373, 15848144, 20085707, 34079125, 35013556, 35271311 and 1 more]; PATL1 (BioGRID) [PMID 26344197]; PAX5 (BioGRID) [PMID 25609649]; PBRM1 (BioGRID) [PMID 35271311]; PCBP1 (BioGRID) [PMID 35102251]; PCNA (BioGRID) [PMID 35271311]; PDZD8 (BioGRID) [PMID 35271311]; PIAS1 (HPRD) [PMID 15848144]; PIAS4 (BioGRID) [PMID 20696768, 33188014]; PIN1 (IntAct/BioGRID/HPRD) [PMID 11940573]; PIPSL (BioGRID) [PMID 33961781]; PLEKHA4 (BioGRID) [PMID 31091453]; PLK1 (BioGRID) [PMID 18695677, 20624918]; PLK3 (IntAct/BioGRID) [PMID 32707033]; PLRG1 (BioGRID) [PMID 35831314]; POLA1 (BioGRID) [PMID 35831314]; POLA2 (BioGRID) [PMID 35831314]; POLD2 (BioGRID) [PMID 35831314]; POLD3 (BioGRID) [PMID 35831314].
TOP2A interacts with POLE (BioGRID) [PMID 35831314]; POLE3 (BioGRID) [PMID 35831314]; POLR1G (BioGRID) [PMID 34079125]; PPP1CA (BioGRID) [PMID 35831314]; PRC1 (BioGRID) [PMID 31586073]; PRIM1 (BioGRID) [PMID 35831314]; PRIM2 (BioGRID) [PMID 35831314]; PRKCA (BioGRID/HPRD) [PMID 7499337]; PRKCB (BioGRID/HPRD) [PMID 7499337]; PRKCD (IntAct) [PMID 16611985]; PRKCG (BioGRID/HPRD) [PMID 7499337]; PRKDC (IntAct/BioGRID/HPRD) [PMID 15848144, 20085707, 35271311, 35831314]; PRKG1 (IntAct/BioGRID) [PMID 32707033]; PRKN (BioGRID) [PMID 35256949]; PRPF19 (BioGRID) [PMID 35831314]; PRPF8 (IntAct/BioGRID/HPRD) [PMID 15034300, 15848144, 35831314]; PRPS1 (BioGRID) [PMID 35271311]; PRRC2C (BioGRID) [PMID 35271311]; PSMA2 (BioGRID) [PMID 35271311]; PSMA6 (BioGRID) [PMID 35271311]; PSMB3 (BioGRID) [PMID 35271311]; PSMB5 (BioGRID) [PMID 33188014]; PSMC1 (BioGRID) [PMID 35271311]; PSMC4 (BioGRID) [PMID 35271311]; PSMC5 (BioGRID) [PMID 35271311].
TOP2A interacts with PSMC6 (BioGRID) [PMID 35271311]; PSMD14 (BioGRID) [PMID 33188014]; PTGES3 (BioGRID) [PMID 33961781]; PTPN11 (IntAct) [PMID 35384245]; PYHIN1 (BioGRID) [PMID 28077445]; RAC1 (BioGRID) [PMID 19961560]; RACK1 (BioGRID) [PMID 35271311]; RAD18 (BioGRID) [PMID 31076518]; RANBP2 (IntAct/BioGRID) [PMID 18394993, 26344197]; RARA (BioGRID) [PMID 35271311, 35831314]; RB1 (BioGRID/HPRD) [PMID 10393912]; RBBP4 (BioGRID) [PMID 35271311]; RBBP5 (BioGRID) [PMID 37689310]; RBM39 (BioGRID) [PMID 28302793]; RBM4B (IntAct/BioGRID) [PMID 26186194, 28514442, 33961781]; RBMX (BioGRID) [PMID 35831314]; RCHY1 (BioGRID) [PMID 34091597]; RESF1 (IntAct/BioGRID) [PMID 30021884]; RFC1 (BioGRID) [PMID 35831314]; RING1 (BioGRID) [PMID 19956605]; RIPK1 (IntAct/BioGRID) [PMID 32707033]; RNF168 (BioGRID) [PMID 27558965]; RNF2 (IntAct/BioGRID) [PMID 26496610]; RNF4 (BioGRID) [PMID 29180619, 32521226, 33188014]; RPA1 (BioGRID) [PMID 24332808, 35831314].
TOP2A interacts with RPA2 (BioGRID) [PMID 24332808]; RPA3 (BioGRID) [PMID 24332808]; RPL10 (IntAct/BioGRID) [PMID 26496610, 35271311]; RPL10A (BioGRID) [PMID 35271311]; RPL11 (BioGRID) [PMID 35271311]; RPL13 (BioGRID) [PMID 35271311]; RPL14 (BioGRID) [PMID 35271311]; RPL15 (BioGRID) [PMID 33961781, 35271311]; RPL17 (BioGRID) [PMID 35271311]; RPL18 (BioGRID) [PMID 35271311]; RPL19 (BioGRID) [PMID 35271311]; RPL21 (BioGRID) [PMID 35271311]; RPL22 (BioGRID) [PMID 35271311]; RPL23 (BioGRID) [PMID 35271311]; RPL24 (BioGRID) [PMID 35271311]; RPL27 (BioGRID) [PMID 35271311]; RPL27A (BioGRID) [PMID 35271311]; RPL28 (BioGRID) [PMID 35271311]; RPL3 (BioGRID) [PMID 35271311]; RPL30 (BioGRID) [PMID 35271311]; RPL31 (BioGRID) [PMID 34079125, 35271311]; RPL35 (BioGRID) [PMID 35271311]; RPL36 (BioGRID) [PMID 35271311]; RPL36A (BioGRID) [PMID 35271311]; RPL4 (BioGRID) [PMID 33961781, 35271311].
TOP2A interacts with RPL6 (BioGRID) [PMID 35271311]; RPL7 (BioGRID) [PMID 35271311]; RPL8 (BioGRID) [PMID 35271311]; RPL9 (BioGRID) [PMID 35271311]; RPL9P7 (BioGRID) [PMID 35271311]; RPL9P8 (BioGRID) [PMID 35271311]; RPLP1 (BioGRID) [PMID 35271311]; RPLP2 (BioGRID) [PMID 35271311]; RPS10 (BioGRID) [PMID 35271311]; RPS12 (BioGRID) [PMID 35271311]; RPS14 (BioGRID) [PMID 35271311]; RPS15A (BioGRID) [PMID 35271311]; RPS16 (BioGRID) [PMID 35271311]; RPS17 (BioGRID) [PMID 35271311]; RPS18 (BioGRID) [PMID 35271311]; RPS2 (BioGRID) [PMID 35271311]; RPS20 (BioGRID) [PMID 35271311]; RPS21 (BioGRID) [PMID 35271311]; RPS24 (BioGRID) [PMID 35271311]; RPS27A (DIP/BioGRID) [PMID 15965487, 35271311]; RPS27L (BioGRID) [PMID 35271311]; RPS28 (BioGRID) [PMID 35271311]; RPS29 (BioGRID) [PMID 35271311]; RPS3 (BioGRID) [PMID 35271311]; RPS3A (BioGRID) [PMID 35271311].
TOP2A interacts with RPS4X (BioGRID) [PMID 35271311]; RPS5 (BioGRID) [PMID 35271311]; RPS6 (BioGRID) [PMID 34079125]; RPS6KA6 (IntAct/BioGRID) [PMID 32707033]; RPS7 (BioGRID) [PMID 35271311]; RPS8 (BioGRID) [PMID 35271311]; RPS9 (BioGRID) [PMID 35271311]; RUVBL2 (BioGRID) [PMID 35271311]; SCARB2 (IntAct/BioGRID) [PMID 30833792]; SEC61G (BioGRID) [PMID 35271311]; SERBP1 (BioGRID) [PMID 35271311]; SET (HPRD) [PMID 14759373]; SETMAR (BioGRID) [PMID 18790802, 19458360]; SF3B1 (BioGRID/HPRD) [PMID 15848144, 35831314]; SF3B2 (BioGRID) [PMID 35831314]; SF3B3 (HPRD) [PMID 15848144]; SF3B4 (BioGRID) [PMID 35831314]; SFPQ (HPRD) [PMID 15848144]; SINHCAF (BioGRID) [PMID 22865885]; SIRT6 (BioGRID) [PMID 34244565]; SIRT7 (BioGRID) [PMID 32711345]; SLFN11 (BioGRID) [PMID 33536335]; SMARCA4 (IntAct/DIP/BioGRID) [PMID 23698369]; SMARCAD1 (BioGRID) [PMID 21549307]; SMARCB1 (IntAct) [PMID 30108113].
TOP2A interacts with SMC5 (IntAct) [PMID 36373674]; SMURF1 (BioGRID) [PMID 34662580]; SMURF2 (BioGRID) [PMID 28611047]; SNCA (BioGRID) [PMID 36634849]; SNRNP200 (HPRD) [PMID 15848144]; SNRNP40 (BioGRID) [PMID 37689310]; SNRNP70 (BioGRID) [PMID 29802200]; SNRPA (BioGRID) [PMID 35831314]; SNRPA1 (HPRD) [PMID 15848144]; SNRPD1 (BioGRID) [PMID 35831314]; SNRPD2 (BioGRID) [PMID 35831314]; SNRPD3 (BioGRID) [PMID 35831314]; SP3 (BIND) [PMID 15546615]; SPANXN2 (BioGRID) [PMID 33961781]; SPICE1 (IntAct/BioGRID) [PMID 26638075]; SRP54 (BioGRID) [PMID 35271311]; SRP68 (BioGRID) [PMID 35271311]; SRP72 (BioGRID) [PMID 35271311]; SRPK1 (IntAct/BioGRID/HPRD) [PMID 15034300, 32707033, 35831314]; SRPK2 (IntAct/BioGRID) [PMID 32707033]; SRPK3 (BioGRID) [PMID 33961781]; SRRM1 (BioGRID) [PMID 35831314]; SRSF1 (BioGRID/HPRD) [PMID 15848144, 35831314]; SRSF10 (BioGRID) [PMID 34316707]; SRSF2 (BioGRID) [PMID 35831314].
TOP2A interacts with SSR3 (BioGRID) [PMID 35271311]; SSRP1 (IntAct/BioGRID/HPRD) [PMID 15034300, 26344197, 35271311, 35831314]; STAU1 (BioGRID) [PMID 30948266, 35271311]; SUMO1 (HPRD) [PMID 10862613]; SUMO2 (BioGRID) [PMID 19394292, 32786267]; SUMO3 (BIND) [PMID 16553580]; TAF1 (BIND) [PMID 12808131]; TCF4 (IntAct) [PMID 17983804]; TCF7 (BioGRID) [PMID 33961781]; TCOF1 (HPRD) [PMID 15848144]; TERF2 (BioGRID) [PMID 19329795]; TERF2IP (BioGRID) [PMID 34079125]; TFG (IntAct/BioGRID) [PMID 26496610]; THBS3 (IntAct/BioGRID) [PMID 26186194, 28514442, 33961781]; TIPARP (BioGRID) [PMID 35439318]; TLE2 (BioGRID) [PMID 37689310]; TNFRSF1B (BioGRID) [PMID 33961781]; TOP1 (IntAct/BioGRID/HPRD) [PMID 15848144, 26344197, 35271311, 35831314]; TOP2B (BioGRID/HPRD) [PMID 8710863, 22939629, 35271311]; TP53 (BioGRID/HPRD) [PMID 10666337, 32807901, 34795231]; TRIB2 (IntAct/BioGRID) [PMID 32707033]; TRIM24 (BioGRID) [PMID 31753913, 35803934]; TRIM28 (BioGRID) [PMID 29955894, 32068487]; TRIM52 (BioGRID) [PMID 33961781]; TRIM67 (BioGRID) [PMID 36215168].
TOP2A interacts with UBA52 (DIP/BioGRID) [PMID 15965487, 35271311]; UBB (DIP/BioGRID) [PMID 15965487, 35271311]; UBC (IntAct/DIP/BioGRID) [PMID 15965487, 35271311]; UBE2I (BioGRID) [PMID 10862613, 19596686]; UBE3B (BioGRID) [PMID 35271311]; UHRF1 (BioGRID) [PMID 25451918]; ULK3 (IntAct/BioGRID) [PMID 32707033]; UNK (BioGRID) [PMID 25737280]; UPF3B (BioGRID) [PMID 22939629]; USP15 (BioGRID) [PMID 36065190]; USP7 (BioGRID) [PMID 36243803]; VAC14 (BioGRID) [PMID 35271311]; VCAM1 (IntAct/BioGRID) [PMID 19738201, 22623428]; VDAC1 (IntAct/BioGRID) [PMID 29128334]; VHL (BioGRID) [PMID 19695223]; VIRMA (BioGRID) [PMID 29507755]; VRK1 (BioGRID) [PMID 28927264]; WAS (IntAct) [PMID 29248492]; WDR82 (BioGRID) [PMID 37689310]; WWP2 (BioGRID) [PMID 31048545]; XPC (IntAct) [PMID 34591642]; XPO1 (IntAct/DIP/HPRD) [PMID 12821127, 19955415]; XRCC5 (IntAct/BioGRID) [PMID 12393188, 20085707, 35271311]; XRCC6 (BioGRID) [PMID 30585729, 35271311]; YTHDF3 (BioGRID) [PMID 35271311].
TOP2A interacts with YWHAE (BioGRID/HPRD) [PMID 10788521]; YY1 (IntAct) [PMID 23531880]; ZBTB2 (BioGRID) [PMID 33301849]; ZBTB38 (BioGRID) [PMID 29490077]; ZC3H18 (BioGRID) [PMID 29298432]; ZMYND11 (BioGRID) [PMID 35705031]; ZNF263 (BioGRID) [PMID 32051553]; ZNF330 (BioGRID) [PMID 34079125]; ZNF451 (BioGRID) [PMID 33961781, 35271311]; ZRANB1 (BioGRID) [PMID 33853758, 35944360].
TOP2A is in a complex with BCAS2 (CORUM) [PMID 11101529]; BZW1 (CORUM) [PMID 11101529]; CDC5L (CORUM) [PMID 11101529]; CTCF (CORUM) [PMID 14759373]; CWC15 (CORUM) [PMID 11101529]; DDX21 (CORUM) [PMID 15034300]; DHX9 (CORUM) [PMID 15034300]; DYNC1H1 (CORUM) [PMID 11101529]; GCN1 (CORUM) [PMID 11101529]; H2AC18 (CORUM) [PMID 14759373]; H2AC19 (CORUM) [PMID 14759373]; H2AZ1 (CORUM) [PMID 14759373]; HNRNPC (CORUM) [PMID 15034300]; HSPA8 (CORUM) [PMID 11101529]; ILF2 (CORUM) [PMID 11101529]; KPNA1 (CORUM) [PMID 14759373]; KPNA3 (CORUM) [PMID 14759373]; LMNA (CORUM) [PMID 14759373]; NPM1 (CORUM) [PMID 14759373]; PARP1 (CORUM) [PMID 14759373]; PCNA (CORUM) [PMID 9114436, 9279361, 11968016]; PLRG1 (CORUM) [PMID 11101529]; POLA1 (CORUM) [PMID 9114436, 9279361, 11968016]; POLA2 (CORUM) [PMID 9114436, 9279361, 11968016]; POLD1 (CORUM) [PMID 9114436, 9279361, 11968016].
TOP2A is in a complex with POLD2 (CORUM) [PMID 9114436, 9279361, 11968016]; POLD3 (CORUM) [PMID 9114436, 9279361, 11968016]; POLD4 (CORUM) [PMID 9114436, 9279361, 11968016]; POLE (CORUM) [PMID 9114436, 11968016]; POLE2 (CORUM) [PMID 9114436, 11968016]; POLE3 (CORUM) [PMID 9114436, 11968016]; POLE4 (CORUM) [PMID 9114436, 11968016]; PPM1D (CORUM) [PMID 11101529]; PPP1CA (CORUM) [PMID 11101529]; PRIM1 (CORUM) [PMID 9114436, 9279361, 11968016]; PRIM2 (CORUM) [PMID 9114436, 9279361, 11968016]; PRKDC (CORUM) [PMID 11101529]; PRPF19 (CORUM) [PMID 11101529]; PRPF8 (CORUM) [PMID 15034300]; RBMX (CORUM) [PMID 11101529]; RFC1 (CORUM) [PMID 9114436, 9279361, 11968016]; RPA1 (CORUM) [PMID 9114436, 9279361, 11968016]; SCAF8 (CORUM) [PMID 11101529]; SF3B1 (CORUM) [PMID 11101529]; SF3B2 (CORUM) [PMID 11101529]; SF3B4 (CORUM) [PMID 11101529]; SFI1 (CORUM) [PMID 11101529]; SFPQ (CORUM) [PMID 11101529]; SNRPA (CORUM) [PMID 11101529]; SNRPA1 (CORUM) [PMID 11101529].
TOP2A is in a complex with SNRPD1 (CORUM) [PMID 11101529]; SNRPD2 (CORUM) [PMID 11101529]; SNRPD3 (CORUM) [PMID 11101529]; SRPK1 (CORUM) [PMID 15034300]; SRRM1 (CORUM) [PMID 11101529]; SRSF1 (CORUM) [PMID 11101529]; SRSF2 (CORUM) [PMID 11101529]; SSRP1 (CORUM) [PMID 15034300]; TCF4 (CORUM) [PMID 11101529]; TOP1 (CORUM) [PMID 9114436, 9279361, 11968016].